# ALPK2 (alpha kinase 2)

Organism: Homo sapiens
Source: KEA3, GTEx.coexp library
Content: genes co-expressed with the kinase across GTEx samples

Co-expressed genes (300):
MRPS24, ATP5PD, TRIM55, UQCC2, SRL, MYL12A, ARMH3, NUBPL, COX17, MYOZ2, MTERF3, APOBEC2, TRDN, DLD, LRRC2, LAPTM4B, OPA3, TMOD1, NDUFAB1, PERM1, CORIN, CASQ2, SMPX, NDUFA1, ADPRHL1,
CSRP3, NDUFC1, LRRFIP2, S100A1, VDAC3, MRS2, FBXO40, SLC25A4, SCN5A, COQ9, MLYCD, BTBD1, NFE2L1, NDUFS7, NTMT2, DMAC1, MRPS9, UQCRFS1, TIMMDC1, GOT2, MIMS1, SDHB, UNC45B, PACSIN3, HSPB7,
TNNC1, PEBP4, ATP5PO, OBSCN, NEBL, PFKM, COPS5, MYBPC3, TMEM143, MYPN, TECRL, ITGB1BP2, RTN4IP1, FXR2, HADHA, SUCLA2, MYLK3, UQCRC2, PPP2R3B, AK1, BOLA3, MYH7, ATP2A2, NDUFS1, C19orf47,
NDUFB10, RBM24, TNNT2, RD3L, HRC, MALSU1, UQCC1, GTF3A, MB, ECSIT, COX6A2, RYR2, ATP5F1D, USP13, VWA8, UQCR10, SMIM30, SYNPO2L, LMOD2, YAF2, SLC25A11, SLC41A1, PXDNL, GOT1, SDHA,
GYS1, KGD4, COX10, NOAZFP, NDUFA12, NAV2-AS2, ATP5ME, ACADM, DOK7, LDB3, ALPK3, CYCS, CCDC141, NDUFB4, RNFT1-DT, TXLNB, CAVIN4, HADHB, NDUFS2, ATP5F1C, BZW2, EIF2B3, PDE4DIP, PTGR2, COX5B,
MACROD1, MYOM2, COQ10A, SRPK3, SMYD1, IDI2-AS1, NDUFB5, UQCR11, LINC01954, ENAM, FUNDC2, PDLIM5, COX6B1, ASB15, LMOD3, TMEM182, FITM1, NKX2-5, CMYA5, HSDL2, ZNF106, PPP1R3A, MDH2, DHRS7C, MYOM1,
FSD2, NDUFV3, NDUFA6, THAP4, RILPL1, ATP5PB, NDUFV2, ACTN2, POPDC3, PDHB, NDUFB6, RRAGD, KLHL31, PLPP7, NDUFV1, RPL3L, FH, MRPL12, UQCRC1, PDHX, MDH1, PGM1, ART3, MYH7B, ECH1,
TRIM54, SMCO1, NIPSNAP2, ATP5PF, GPD1L, CS, PTP4A3, ACTC1, LINC01128, NRAP, DCUN1D2, HHATL, PRKAA2, MAPKAPK3, ATP5F1A, ASB10, MAPDA, CHCHD3, VDAC1, UQCRB, MRPL15, ACO2, ETFDH, SGCG, MFN2,
FILIP1, STYXL2, DPF3, TNNI3K, SAMM50, DTWD2, NDUFS6, NDUFB11, CLIC5, LRRC14B, NDUFA8, COX7A1, SPAG7, MYOM3, MRPS18B, MTIF3, NDUFS4, CYC1, UQCRQ, ARIH2, ANKRD1, MRPS33, ATP5MC1, CPT1B, ATP5MF,
LINC02502, DDO, TMEM126A, COXFA4, CISD1, EIF1B, DCAF6, MYO18B, DLAT, HSPB2, COX7B, UQCRHL, COQ3, PDHA1, PRKACA, FHOD3, NDUFA9, ANO5, LSMEM2, CKMT2, CHCHD10, TCAP, NDUFB1, NNT, USP28,
AFG3L2, RPP14, RBM20, PROB1, PRKN, HCCS, NDUFAF5, MRPS7, MTCP1, UQCRH, OGDH, NPY6RP, ZNF41, IDH2, ESRRA, SLC25A12, IMMT, NDUFA7, COQ6, ETFA, TIMM8B, COX7C, IDH3A, COX5A, MLIP,
MRPS30, TIMM21, SLC25A30, MTLN, LRRC39, ASB11, COX8A, ATP5F1B, FABP3, ATP5MC3, PRADC1, SLC25A3, KRABD2, GFM2, NDUFB2, POPDC2, NDUFB9, CAV3, FITM2, PTGES3L, CUL4A, NMRK2, MRPL46, NDUFB3, HSPB3
